Organism: Mus musculus
Source: Gene Ontology annotations
Aspect: biological process
Evidence codes: IEA electronic annotation; IMP mutant phenotype

Genes annotated directly (3):
- Gli3 (GLI-Kruppel family member GLI3): acts upstream of or within, IMP PMID:20570969
- Msx2 (msh homeobox 2): acts upstream of or within, IMP PMID:10742104
- Tgfb1 (transforming growth factor, beta 1): involved in, IEA

GO term: frontal suture morphogenesis
The process in which the frontal suture is generated and organized.
Identifier: GO:0060364
Synonyms: interfrontal suture morphogenesis
Parent terms: is a cranial suture morphogenesis
